Organism: Homo sapiens
Source: Enrichr library Orphanet Augmented 2021
Set type: genes associated with a disease
Resource: http://www.orphadata.org/

Genes (101):
- AKAP11 (A-kinase anchoring protein 11)
- ALMS1 (ALMS1 centrosome and basal body associated protein)
- ANKRD17 (ankyrin repeat domain 17)
- ANKRD26 (ankyrin repeat domain 26)
- APC (APC regulator of Wnt signaling pathway)
- ASCC3 (activating signal cointegrator 1 complex subunit 3)
- BAZ1B (bromodomain adjacent to zinc finger domain 1B)
- BBS7 (Bardet-Biedl syndrome 7)
- BDP1 (BDP1 general transcription factor IIIB subunit)
- BICD1 (BICD cargo adaptor 1)
- BIRC6 (baculoviral IAP repeat containing 6)
- CAND1 (cullin associated and neddylation dissociated 1)
- CASP8AP2 (caspase 8 associated protein 2)
- CBX5 (chromobox 5)
- CCDC88A (coiled-coil and HOOK domain protein 88A)
- CDC27 (cell division cycle 27)
- CEP170 (centrosomal protein 170)
- CEP97 (centrosomal protein 97)
- CHML (CHM like Rab escort protein)
- CKAP5 (cytoskeleton associated protein 5)
- CLASP2 (cytoplasmic linker associated protein 2)
- DNM1L (dynamin 1L)
- DYNC1H1 (dynein cytoplasmic 1 heavy chain 1)
- ERCC6L2 (ERCC excision repair 6 like 2)
- FANCM (FA complementation group M)
- FBXO30 (F-box protein 30)
- FKTN (fukutin)
- GEMIN5 (gem nuclear organelle associated protein 5)
- HACE1 (HECT domain and ankyrin repeat containing E3 ubiquitin protein ligase 1)
- HAUS6 (HAUS augmin like complex subunit 6)
- HEATR1 (HEAT repeat containing 1)
- HNRNPU (heterogeneous nuclear ribonucleoprotein U)
- ICE1 (interactor of little elongation complex ELL subunit 1)
- INTS2 (integrator complex subunit 2)
- IPO5 (importin 5)
- IPO7 (importin 7)
- KATNAL1 (katanin catalytic subunit A1 like 1)
- KIAA1586 (KIAA1586)
- KLHL11 (kelch like family member 11)
- LTN1 (listerin E3 ubiquitin protein ligase 1)
- MACF1 (microtubule actin crosslinking factor 1)
- MATR3 (matrin 3)
- MDN1 (midasin AAA ATPase 1)
- MED1 (mediator complex subunit 1)
- MGA (MAX dimerization protein MGA)
- MIB1 (MIB E3 ubiquitin protein ligase 1)
- MSANTD4 (Myb/SANT DNA binding domain containing 4 with coiled-coils)
- MSH6 (mutS homolog 6)
- MTMR9 (myotubularin related protein 9)
- MTR (5-methyltetrahydrofolate-homocysteine methyltransferase)
- NAA15 (N-alpha-acetyltransferase 15, NatA auxiliary subunit)
- NAA25 (N-alpha-acetyltransferase 25, NatB auxiliary subunit)
- NCBP1 (nuclear cap binding protein subunit 1)
- PALS2 (protein associated with LIN7 2, MAGUK p55 family member)
- PAQR3 (progestin and adipoQ receptor family member 3)
- PGBD1 (piggyBac transposable element derived 1)
- PHF6 (PHD finger protein 6)
- PIKFYVE (phosphoinositide kinase, FYVE-type zinc finger containing)
- POLA1 (DNA polymerase alpha 1, catalytic subunit)
- POMK (protein O-mannose kinase)
- PPAT (phosphoribosyl pyrophosphate amidotransferase)
- PRKDC (protein kinase, DNA-activated, catalytic subunit)
- PTAR1 (protein prenyltransferase alpha subunit repeat containing 1)
- PTPN11 (protein tyrosine phosphatase non-receptor type 11)
- QSER1 (glutamine and serine rich 1)
- RAB11FIP2 (RAB11 family interacting protein 2)
- RANBP2 (RAN binding protein 2)
- RANBP6 (RAN binding protein 6)
- RBM12B (RNA binding motif protein 12B)
- RFX7 (regulatory factor X7)
- RIF1 (replication timing regulatory factor 1)
- RLIM (ring finger protein, LIM domain interacting)
- RTTN (rotatin)
- SACS (sacsin molecular chaperone)
- SKIC3 (SKI3 subunit of superkiller complex)
- SLC39A10 (solute carrier family 39 member 10)
- SLC4A7 (solute carrier family 4 member 7)
- SMARCAD1 (SNF2 related chromatin remodeling ATPase with DExD box 1)
- SOCS4 (suppressor of cytokine signaling 4)
- TAOK1 (TAO kinase 1)
- TASOR2 (transcription activation suppressor family member 2)
- TCF12 (transcription factor 12)
- TNKS (tankyrase)
- TNPO1 (transportin 1)
- TP53BP1 (tumor protein p53 binding protein 1)
- TTL (tubulin tyrosine ligase)
- UBE3A (ubiquitin protein ligase E3A)
- USP45 (ubiquitin specific peptidase 45)
- UTP20 (UTP20 small subunit processome component)
- WDR36 (WD repeat domain 36)
- WRN (WRN RecQ like helicase)
- XPO4 (exportin 4)
- ZDBF2 (zinc finger DBF-type containing 2)
- ZFR (zinc finger RNA binding protein)
- ZGRF1 (zinc finger GRF-type containing 1)
- ZKSCAN2 (zinc finger with KRAB and SCAN domains 2)
- ZMYM4 (zinc finger MYM-type containing 4)
- ZNF280C (zinc finger protein 280C)
- ZNF286A (zinc finger protein 286A)
- ZNF510 (zinc finger protein 510)
- ZZZ3 (zinc finger ZZ-type containing 3)

Gene set: Autosomal recessive spastic ataxia of Charlevoix-Saguenay ORPHA:98
